Organism: Mus musculus
Source: Alliance of Genome Resources disease annotations
Evidence codes: IEA electronic annotation

Associated genes (37):
- Pmp22 (peripheral myelin protein 22): implicated via orthology, IEA based on PMP22 (Hsa)
- Mtmr7 (myotubularin related protein 7): implicated via orthology, IEA based on YMR1 (Sce)
- Aars1 (alanyl-tRNA synthetase 1): implicated via orthology, IEA based on ALA1 (Sce)
- Fgd1 (FYVE, RhoGEF and PH domain containing 1): implicated via orthology, IEA based on exc-5 (Cel)
- Fgd6 (FYVE, RhoGEF and PH domain containing 6): implicated via orthology, IEA based on exc-5 (Cel)
- Gdap1l1 (ganglioside-induced differentiation-associated protein 1-like 1): implicated via orthology, IEA based on Gdap1 (Dme)
- Polr3b (polymerase (RNA) III (DNA directed) polypeptide B): implicated via orthology, IEA based on POLR3B (Hsa)
- Fbln5 (fibulin 5): implicated via orthology, IEA based on FBLN5 (Hsa)
- Fgd3 (FYVE, RhoGEF and PH domain containing 3): implicated via orthology, IEA based on exc-5 (Cel)
- Gars1 (glycyl-tRNA synthetase 1): implicated via orthology, IEA based on GARS1 (Hsa), GlyRS (Dme)
- Mpz (myelin protein zero): implicated via orthology, IEA based on MPZ (Hsa)
- Fgd4 (FYVE, RhoGEF and PH domain containing 4): implicated via orthology, IEA based on exc-5 (Cel)
- Tnfrsf11b (tumor necrosis factor receptor superfamily, member 11b (osteoprotegerin)): marker via orthology, IEA based on TNFRSF11B (Hsa)
- Mfn2 (mitofusin 2): implicated via orthology, IEA based on MFN2 (Hsa), Marf (Dme)
- Gstt2 (glutathione S-transferase, theta 2): marker via orthology, IEA based on GSTT2 (Hsa), Gstt2 (Rno)
- Nefl (neurofilament, light polypeptide): implicated via orthology, IEA based on NEFL (Hsa)
- Yars1 (tyrosyl-tRNA synthetase 1): implicated via orthology, IEA based on TyrRS (Dme), YARS1 (Hsa)
- Gdap1 (ganglioside-induced differentiation-associated-protein 1): implicated via orthology, IEA based on Gdap1 (Dme)
- Mtmr2 (myotubularin related protein 2): implicated via orthology, IEA based on YMR1 (Sce)
- Jag1 (jagged 1): implicated via orthology, IEA based on JAG1 (Hsa)
- Sgpl1 (sphingosine phosphate lyase 1): implicated via orthology, IEA based on Sply (Dme)
- Slc12a6 (solute carrier family 12, member 6): implicated via orthology, IEA based on SLC12A6 (Hsa)
- Mtmr9 (myotubularin related protein 9): implicated via orthology, IEA based on YMR1 (Sce)
- Mtmr6 (myotubularin related protein 6): implicated via orthology, IEA based on YMR1 (Sce)
- Mfn1 (mitofusin 1): implicated via orthology, IEA based on Marf (Dme)
- Nrg1 (neuregulin 1): implicated via orthology, IEA based on NRG1 (Hsa)
- mt-Atp6 (ATP synthase 6, mitochondrial): implicated via orthology, IEA based on ATP6 (Sce)
- Fgd2 (FYVE, RhoGEF and PH domain containing 2): implicated via orthology, IEA based on exc-5 (Cel)
- Mtmr4 (myotubularin related protein 4): implicated via orthology, IEA based on YMR1 (Sce)
- Aars2 (alanyl-tRNA synthetase 2, mitochondrial): implicated via orthology, IEA based on ALA1 (Sce)
- Nars1 (asparaginyl-tRNA synthetase 1): implicated via orthology, IEA based on DED81 (Sce)
- Mtmr1 (myotubularin related protein 1): implicated via orthology, IEA based on YMR1 (Sce)
- Mtm1 (X-linked myotubular myopathy gene 1): implicated via orthology, IEA based on YMR1 (Sce)
- Itpr3 (inositol 1,4,5-triphosphate receptor 3): implicated via orthology, IEA based on ITPR3 (Hsa)
- Mtmr3 (myotubularin related protein 3): implicated via orthology, IEA based on YMR1 (Sce)
- Fig4 (FIG4 phosphoinositide 5-phosphatase): implicated via orthology, IEA based on FIG4 (Dme)
- Cadm3 (cell adhesion molecule 3): implicated via orthology, IEA based on CADM3 (Hsa)

Further genes annotated to more specific terms (69):
Hars2, Hspb8, Atp1a1, Atp4a, Egr2, Pnkp, Vcp, Prpsap2, Pdxk, Morc2b, Cryab, Aifm1, Lrsam1, Dnm2, Atp1a4, Nefh, Sbf1, Jph1, Mpv17, Atp1a2, Pdk3, Atp12a, Prx, Prps1l3, Sh3tc2,
Cox18, Mme, Arhgap19, Naglu, Prpsap1, Kif1b, Slc25a46, Dhtkd1, Hk1, Ighmbp2, Dync1h1, Insc, Spg11, Dars2, Hspb2, Plekhg5, Morc2a, Surf1, Mars1, Litaf, Hoxd10, Trpv4, Gnb4, Inf2, Pmp2,
Bag3, Cryaa, Gbf1, Cfap276, Lmna, Prps1l1, Hspb1, Gjb1, Kars1, Trim2, Fhdc1, Hars1, Sbf2, Atp1a3, Ndrg1, Rab7, Mx2, Cox6a1, Prps1

Disease: Charcot-Marie-Tooth disease
A neuromuscular disease that is characterized by a slowly progressive degeneration of the muscles of the foot, lower leg, hand and forearm.
Identifier: DOID:10595
Synonyms: Charcot Marie disease; Charcot Marie Tooth hereditary neuropathy; Charcot Marie Tooth muscular atrophy; Charcot Marie Tooth syndrome; CMT - Charcot-Marie-Tooth disease; hereditary areflexic dystasia
Parent terms: is a motor peripheral neuropathy; is a neuromuscular disease
Child terms with annotated genes: Charcot-Marie-Tooth disease type 1 (6); Charcot-Marie-Tooth disease type 2 (45); Charcot-Marie-Tooth disease type 3 (4); Charcot-Marie-Tooth disease type 4 (18); Charcot-Marie-Tooth disease type X (8); Charcot-Marie-Tooth disease intermediate type (14); Charcot-Marie-Tooth disease type 6 (3); congenital vertical talus (1)
